Set: glycine transport (GO:0015816)
Species: Drosophila melanogaster
Database: FlyEnrichr library GO Biological Process GeneRIF Predicted zscore
Set type: genes predicted for the term from their co-expression with genes already linked to it

Genes (42):
BRWD3, Nup358, Spt6, pzg, Top2, tgo, Caf1-55, hang, Cp190, egg, Cap-D2, ADD1, Mi-2, mbt, drosha, polybromo, BubR1, pbl, rump, Sfmbt, Prp40, nito, HDAC1, Su(var)3-9, Uba2,
Ino80, Cbp80, sti, XNP, Hmr, Set8, Chro, asl, CoRest, mod(mdg4), pea, Mgtor, Polr2A, ago, gro, polo, pnut
